Transcription factor: ZNF804B (zinc finger protein 804B)
Species: Homo sapiens
Database: ChEA3, GTEx co-expression library
Content: the 300 genes whose expression follows the factor's most closely across GTEx samples

Co-expressed genes (300):
TG TSHR PRTG SLC26A7 SLC5A8 FOXE1 IYD PAX8 LIPG NKX2-1 SLC26A4 INPP5J NKX2-1-AS1 RGL3 RMST GOLGA8M CRYGN LINC01571 TPO GRK1 LNCNEF PDE8B LCN12 PKHD1L1 HIRA
PBX4 MIR3907 MROH1 WDR72 EPOR KLHL14 COL23A1 PLEKHH1 SLC12A8 LINC01508 ZNF486 NPNT KCNJ16 ZBED2 HOOK3 LINC02036 ENTREP1 SNX1 HHEX DNAAF4 PLA2R1 TPMT SLC25A29 ZNF114 PLVAP
IVD SALL4 SFTA3 CLN5 BMP8A DIO1 LPCAT2 CPQ RCBTB1 ATP13A4 C16orf89 MPPED2 IFT140 LINC01444 PARM1 VEGFA KCNC3 SLC4A11 PLA2G6 AFAP1L2 TMED4 RAB11B SDC2 PRKX GAL3ST3
LINC00896 GOLGA8Q SNX22 SLC4A5 MSANTD2 LRP2 GOLGA8B DUOX2 SHISA2 DEFB131A MUC15 TMEM50B PPP1R13B SEMA3D TXNL1 MBD6 CTSB MTCH1 TFF3 SLC17A5 IFT25 KATNIP CALR PDIA3 SUCNR1
GFRA2 RASSF4 TMEM147-AS1 AFF1 ST3GAL1 OR11L1 FREM2 KNSTRN SPRING1 SALL1 WFDC8 ZNF737 PLPP3 PPIL2 ISM1 HSP90B1 PLEKHG4B POLI FSCN2 ID4 MGAT4C SLC16A11 RAP1GAP TRIB1 CRABP1
KATNAL2 RECQL5 FRAS1 APLP2 GLCCI1 TCERG1L SCUBE3 AGRN MHENCR AKT2 GGT2P FGFRL1 PEF1 RHPN1 UST DIO2 TMT1A MBIP DRC11 DAPK2 USP49 APTR LUC7L2 TMEM267 CDC50B
GOLGA8A LINC01886 GGT3P HSD17B4 LRP8 LINC00336 MAT2A FNDC1 SNX5 TCERG1L-AS1 ZMAT1 SORD MNMIP1 ATP8A1 GLIS3 CROT TLE6 RIOX2 HEMK1 SMAD9 OR2A1 TRMT9B DGKI PCED1A CYTH2
PABPC1L IPCEF1 TBL1XR1 MT1F LIPI PAPOLG FLT4 COL4A3 TDRP PATZ1 WDR86 TMEM243 GOLGA8R CPAP MARVELD2 PAX8-AS1 TBL1Y BCAM AMELY ARHGAP8 LINC01806 EPM2AIP1 MESD IL15 ZNF90
RAG2 WDR6 MIR135A2 LRRC75B RBM19 MTERF4 UBA1 PCSK2 LINC01519 ITSN2 ABHD11 CSGALNACT1 ACAD8 CREB3L2 PHF20L1 CCDC57 PAN2 KRT7-AS PPP6R3 YY1 SPG7 PTPN9 NEAT1 TSTD1 CANX
RNF170 HOOK2 OR2A42 SREK1 FAAH DMRT3 ZNF76 NEK8 LY6S-AS1 LINC01586 PGAP3 FRMPD3 PWRN3 ZNF606 ADGRG1 ITPR3 ZNF676 OBSL1 MMP15 MRPS25 RTN4RL2 ASAH1 ZNF512B TMEM234 SLCO2A1
ATP1A1 ITFG2 OSBPL3 PIGQ TFCP2L1 AHI1-DT RAB36 ENOSF1 ZNF154 NUPR1 OGFOD3 PRPF40B ZMIZ1 OCLN PRDX1 PIGO EPB41L5 LUC7L CHD6 PDIA4 ZFP62 SLC39A10 ZC3H7B ZMIZ2 STX12
UNC5C KRT7 TMEM184C BEND7 KDR LRP5L EFCAB13 DDX17 PLXNB1 KDM1B GMEB2 FAM167A MCIDAS OR2T33 NEBL-AS1 ST3GAL5 GGA2 SPINT1-AS1 C16orf46 ZNF551 DYNC2I2 PRPSAP1 TMEM245 DDX31 USP40
